Somatotropes, Pituitary
Mus musculus, singleCellBase

Papers: Pioneer and nonpioneer factor cooperation drives lineage specific chromatin opening | Control of the Anterior Pituitary Cell Lineage Regulator POU1F1 by the Stem Cell Determinant Musashi
Tissue: Pituitary

Markers, PMID 31444346 (1):
Gh

Markers, PMID 33373440 (1):
- Gh (growth hormone)
